Transcription factor: TFEC (transcription factor EC)
Species: Homo sapiens
Database: ChEA3 tissue library, ovary
Content: genes co-expressed with the factor in samples of this tissue

Co-expressed genes (300):
CYBB, CTSS, PTPRC, ADAMDEC1, MSR1, APOBEC3G, WDR7, GBP4, ZNF81, GIMAP4, HLA-DQA1, ST8SIA4, C1QB, FPR3, CREBRF, MTND5P19, RP11-9J18.1, PTPN22, SFT2D2, RP11-308D16.1, FCGR1A, MARCHF1, C1QA, MS4A6A, PLXNC1,
RP11-93M12.1, HLA-DRA, SOD2, AL365202.1, FGL2, PLXDC2, FAM241A, LILRP2, MTCYBP32, LYZ, TLR4, LAPTM5, ZNF101, MGAT4A, APOL4, HLA-DRB1, PTMAP2, PCMTD1, FAM47DP, CTC-303L1.1, TRBV5-1, KLHL24, RP11-272L13.4, NFAM1, FRG1KP,
RP11-451F14.1, PHC3, OR52U1P, MFAP1P1, ZSWIM5P3, RP11-424E7.6, HTR2A, RP11-108N13.1, KCTD12, MGA, HACD4, RP11-260N14.1, PABPC1P9, APOOP3, EIF4A2, RP3-343K2.4, AC006335.11, RP11-453E17.4, RP11-136I14.3, MTCO2P21, TRIM69, GS1-531I17.2, ENTPD1, RP11-3M1.3, ZNF506,
RP11-14I2.2, MAP3K1, YME1L1P1, HOOK3, PECAM1, IFIH1, SPANXN5, DUSP21, SULF1, XIAP, INTU, NRDE2, RP11-248J23.5, PSMA2P1, ZFY, SEPHS1P7, TARM1, GPR174, ZNF354B, VPS13C, AC013268.3, EVI2A, ZBTB37, AGO3, RP11-188I24.1,
NUBPL, RCOR3, GGTA1P, CD53, HDX, CYB561A3, LRRC27, SLC1A6, MARK3P3, MRPS35P3, RP4-633I8.3, RP11-618P13.1, EIF4E3, ABCA1, ST6GAL1, FCGR3A, RP13-383K5.4, RP11-437B10.1, TRIM38, TNFSF10, ATM, LPP, CCDC17, FNIP1, RP11-467L19.11,
CPEB3, BAZ2B, RP11-340M11.1, FBXL5, GPR34, HLA-DPB1, THAP12P3, PLCG2, SLC38A6, ZNF471, SORL1, ELMO1, RP11-403P17.5, NEDD4, WIPI1, HAUS6P1, CXCL12, TMEM45A, BMPR1AP1, CTD-2566J3.2, GS1-124K5.10, RP11-77H9.1, SAMD9L, RPAP2, STAT2,
VCPIP1, RP3-455H14.1, ODF2L, CLEC6A, SELENOP, ST13P5, DDX18P5, UBR2, CCDC125, MARK2P8, ZNF26, PARP14, SCAI, MRPL53P1, FRK, ASB3, HBP1, EPSTI1, ERAP1, CARF, RP11-686D22.10, ZNF66, LY75, LAIR1, ATXN7L2,
DCAF13P1, GPR171, MORC4, YIPF4, BLOC1S6, RP13-39P12.2, TMED10P2, CEP350, GIMAP8, MSMP, LILRB4, ASH1L, GPR65, SCAF11, CXCL9, FSIP2, RICTOR, TBC1D8B, RBMS3, NRSN1, PPM1J, ADAMTSL3, SENP7, ZBTB41, RP1-145M24.1,
RP11-532L16.1, RCSD1, MIPOL1, MTND3P10, IGSF6, AHR, CTXND1, HEMGN, HIPK3, MAGT1, C2, OR14K1, RP1-3E10.2, SLCO2B1, ZNF800, PPEF2, MDM4, CYCSP24, CYP17A1, HLA-DPA1, UBASH3A, LAT2, TMEM67, ARID4B, ABRAXAS1,
TASL, SLC33A1, RP11-570P14.1, CCDC150P1, RAB28P5, ZIK1P1, ZNF37A, TP53INP1, BTN3A1, TLR2, CD4, NUB1, ANGPT4, GOLGA8O, ZNF518A, XRN1, WBP1L, HLA-E, SKIL, KPNA5, CFAP69, INO80D, KCND2, RIF1, FTH1P11,
HOXB4, MTND4P35, TLR7, RAC1P3, FAM124B, N4BP2L1, P2RY12, FCGR2B, SPINK9, TMEM212, AP000351.3, USP33, ZNF117, STAT5A, AP004289.2, ZNF397, RP11-524C21.1, KIAA1328, PLEKHO2, ADAP2, ABCC9, RSBN1L, SPP2, LMO2, ARPC5,
N4BP2L2, KANSL1L, CD163, PIK3AP1, ZBTB44, HELB, DENND1B, RASEF, RP11-425L10.1, MPV17L, ADAM32, ITGA4, ZNF678, DCN, MFN1, GAS7, AC073150.6, PIK3CG, HTN1, EPC1, CASP10, VPS50, ITGA1, CLN5, DENND4A
